Disease: sickle cell-beta zero-thalassemia
Species: Homo sapiens
Database: GenCC gene-disease validity submissions
Identifier: MONDO:0979286

Genes (1):
- HBB (hemoglobin subunit beta): supportive (autosomal recessive, Orphanet) PMID:21250876
